D-amino-acid oxidase activity
Aspergillus nidulans FGSC A4, Gene Ontology annotations

Catalysis of the reaction: a D-alpha-amino acid + H2O + O2 = a 2-oxocarboxylate + H2O2 + NH4+.

Identifier: GO:0003884
Parent terms: is a primary methylamine oxidase activity
Aspect: molecular function
Evidence codes: IBA biological aspect of ancestor; IEA electronic annotation

Genes annotated directly (3):
- ANIA_07187 (FAD-dependent oxidoreductase): enables, IBA; IEA
- ANIA_00174 (FAD-dependent oxidoreductase): enables, IBA; IEA
- ANIA_10863 (FAD-dependent oxidoreductase): enables, IBA; IEA
